GO term: FAD-AMP lyase (cyclizing) activity
Species: Gallus gallus
Database: Gene Ontology annotations
Description: Catalysis of the reaction: FAD = AMP + H+ + riboflavin cyclic-4',5'-phosphate.
Identifier: GO:0034012
Parent terms: is a cyclase activity; is a phosphorus-oxygen lyase activity
Aspect: molecular function
Evidence codes: IEA electronic annotation

Genes annotated directly (1):
- TKFC (triokinase and FMN cyclase): enables, IEA
